# base conversion or substitution editing

Organism: Homo sapiens
Source: Harmonizome dataset GO Biological Process Annotations 2023
Set type: biological process
Association: gene-biological process associations from curated gene annotations
Measurement: association by literature curation

Any base modification or substitution events that result in alterations in the coding potential or structural properties of RNAs as a result of changes in the base-pairing properties of the modified ribonucleoside(s). (Gene Ontology, GO_0016553)

Genes (18):
A1CF, ADAD1, ADAD2, ADAR, ADARB1, ADARB2, AICDA, APOBEC1, APOBEC2, APOBEC3A, APOBEC3B, APOBEC3C, APOBEC3D, APOBEC3F, APOBEC3G, APOBEC3H, METTL3, RBM47

Link: http://amigo.geneontology.org/amigo/term/GO_0016553
